# Waardenburg syndrome type 3

Organism: Mus musculus
Source: Alliance of Genome Resources disease annotations
Evidence codes: IEA electronic annotation; TAS traceable author statement

A Waardenburg syndrome characterized by upper limb anomalies, congenital hearing loss, dystopia canthorum and pigmentation anomalies of eyes, hair, and skin that has material basis in heterozygous or homozygous mutation in the PAX3 gene on chromosome 2q36.

Associated genes (1):
- Pax3 (paired box 3): implicated via orthology, IEA based on PAX3 (Hsa)

Shown not to apply (1):
- Pax3 : not implicated, TAS (Pax3<Sp-2H>); TAS (Pax3<Sp-2H>) PMID:9344762; TAS (Pax3<Sp-d>) PMID:14170406

Identifier: DOID:0110949
Synonyms: Klein Waardenburg syndrome; Waardenburg syndrome, type III; Waardenburg syndrome with upper limb anomalies; WS3
Parent terms: is a Waardenburg syndrome
